Organism: Rattus norvegicus
Source: miEAA, GO Annotations indirect mature

microRNAs (2):
- rno-miR-124-3p
- rno-miR-29b-3p

microRNA set: glial cell projection (GO:0097386)
